Disease: Factor V and Factor VIII, Combined Deficiency of, 2
Species: Rattus norvegicus
Database: Rat Genome Database disease ontology annotations
Identifier: DOID:9008839
Synonyms: F5F8D2; FACTOR 5 AND FACTOR VIII, COMBINED DEFICIENCY OF, 2
Parent terms: is a factor VIII deficiency; is a factor V deficiency
Evidence codes: ISO sequence orthology

Genes annotated directly (1):
- Mcfd2 (multiple coagulation factor deficiency 2, ER cargo receptor complex subunit): ISO from OMIM; ISO PMID:17610559; ISO from ClinVar PMID:25741868
